# GO0097371 mdm2 mdm4 family protein binding

Organism: Mus musculus
Source: miEAA, miRWalk GO mature

microRNAs (2):
mmu-miR-15a-5p, mmu-miR-31-5p
